GO term: malonyl-CoA catabolic process
Species: Xenopus tropicalis
Database: Gene Ontology annotations
Description: The chemical reactions and pathways resulting in the breakdown of malonyl-CoA, the S-malonyl derivative of coenzyme A.
Identifier: GO:2001294
Synonyms: malonyl-CoA breakdown; malonyl-CoA catabolism; malonyl-CoA degradation
Parent terms: is a sulfur compound catabolic process; is a purine-containing compound catabolic process; is a nucleoside phosphate catabolic process; is a malonyl-CoA metabolic process
Aspect: biological process
Evidence codes: IBA biological aspect of ancestor

Genes annotated directly (1):
- mlycd (malonyl-CoA decarboxylase): involved in, IBA
